Compound: LOTAMILAST
Species: Homo sapiens
Database: Probes & Drugs

Targets (4):
- PDE4B (phosphodiesterase 4B): inhibitor; biochemical pActivity 8.55; drug target
- PDE4D (phosphodiesterase 4D): inhibitor; biochemical pActivity 8.55; drug target
- PDE4A (phosphodiesterase 4A): biochemical pActivity 8.55
- PDE4C (phosphodiesterase 4C): inhibitor; biochemical pActivity 8.55; drug target
